Phenotype: resistance to chemicals: decreased (campthotecin)
Species: Candida albicans SC5314
Database: Candida Genome Database phenotype annotations
Parent terms: is a resistance to chemicals: decreased

Genes whose perturbation gives this phenotype (1):
- RTT109 (H3 histone acetyltransferase): null, homozygous diploid, classical genetics PMID:20080646
